# histone H2A acetylation (GO:0043968)

Organism: Drosophila melanogaster
Source: FlyEnrichr library GO Biological Process GeneRIF Predicted zscore
Set type: genes predicted for the term from their co-expression with genes already linked to it

Genes (50):
asp, Bap170, bin3, Blm, BRWD3, Cenp-C, cnk, Dcr-1, dom, dx, E(bx), east, fs(1)h, Girdin, H, hang, hop, Ino80, jumu, mei-41, Mi-2, mld, Mgtor, mus101, nito,
Nup153, Nup154, Nup358, osa, Pcl, pds5, PolH, Polr2A, POSH, Ranbp21, rictor, rig, rin, rno, Rok, Sas-4, Set8, slpr, Spc105R, srl, Su(z)12, Sym, Tlk, woc, yem
